Leukocyte Count
Homo sapiens, Harmonizome dataset dbGAP Gene-Trait Associations

The number of WHITE BLOOD CELLS per unit volume in venous BLOOD. A differential leukocyte count measures the relative numbers of the different types of white cells. (Experimental Factor Ontology, EFO_0004308)

Set type: trait
Association: gene-trait associations curated from genetic association studies
Measurement: genetic association by data aggregation from genome-wide association and other genetic association studies

Genes (40):
ACKR1 GSDMA PLCB4 CDK6 NELL1 AFAP1 RYR2 SORBS1 UTRN ITIH1 PTPRD ANKS1B CLIC5 CLIP2 PLEKHA4 CDK14 SGCG FNDC3B GRIK1 BFSP1 CDA DLGAP1 CTNND2 NSD1 SCAI
AK5 RBFOX1 CD5L KCNK5 ACSL3 GFRA1 GNAL GALNT18 CACNA2D3 CALD1 GPC6 CLMP MTSS1 NOS2 ASIC2
